Organism: Homo sapiens
Source: miEAA, miRPathDB Reactome mature

microRNAs (9):
hsa-miR-130a-3p hsa-miR-24-3p hsa-miR-27a-3p hsa-miR-27b-3p hsa-miR-301a-3p hsa-miR-301b-3p hsa-miR-3666 hsa-miR-4295 hsa-miR-454-3p

microRNA set: Synthesis of PA
